Organism: Danio rerio
Source: FishEnrichr library GO Biological Process 2018
Set type: genes annotated to a Gene Ontology biological process

Genes (16):
eys, gdf6a, hmx1, insm1a, med24, med27, pax6a, si:ch211-215c18, si:dkeyp-69c1, six7, synj1, tbx2b, thrb, thy1, tubgcp4, ush1c

Gene set: retinal cone cell differentiation (GO:0042670)
